Set: PMC7666630 F4
Species: Homo sapiens
Database: Enrichr library PFOCR Pathways 2023
Study: PMC7666630
Set type: genes read from a pathway figure of a published paper
Resource: https://pfocr.wikipathways.org/

Genes (15):
BDNF DUSP10 DUSP2 DUSP5 DUSP6 DUSP8 FOS GADD45B GADD45G HSPB1 JUN JUND MAP3K8 MYC NR4A1
